Organism: Homo sapiens
Source: Enrichr library Virus-Host PPI P-HIPSTer 2020
Set type: human proteins that interact, or are predicted to interact, with a virus or viral protein
Resource: http://phipster.org/

Genes (23):
ADRB2, APP, AR, ATM, BAG3, BRCA1, CCR5, ESR1, GRB2, NR3C1, NR4A1, OPRL1, SFN, SRC, STAT1, STAT3, TRIM28, YWHAB, YWHAE, YWHAG, YWHAH, YWHAQ, YWHAZ

Gene set: Yaba-like disease virus 7L protein (gene: 7L)
